MON1B (Homo sapiens): relations recorded in MSigDB transcription factor motif sets

MON1B has its expression controlled by ELK1; ETS1; GABPA; GABPB1; GABPB2.